Organism: Homo sapiens
Source: DisGeNET, all sources
Class: Finding

Score 0.1 to 0.3 (67):
AKT1, ATR, BLM, CENPE, CTSC, COL1A1, COL5A1, COL5A2, CTNND1, DCC, DHCR7, DPP6, DSP, DUSP6, FGF8, FGFR1, FGFR2, FLNA, GHR, GJA1, ANOS1, LRP6, OCRL, PAX9, PCNT,
PTCH1, PTEN, RBBP8, REV3L, SOX10, TACR3, MAP3K7, TCOF1, TFAP2A, TP63, HESX1, FGF17, HS6ST1, ADAMTS3, POLR1C, TRAIP, SEMA3A, PLK4, CEP152, PLXND1, FLRT3, NSMF, SLC25A24, POLR1D, IL17RD,
CHD7, WDR11, CPAP, PROK2, PORCN, BCL2L14, FAT4, WNT10A, SPRY4, ATRIP, KISS1R, CREB3L1, PROKR2, CCBE1, VPS13B, CCDC141, FEZF1

Disease: Reduced number of teeth
UMLS: C4024202
